Organism: Homo sapiens
Source: DSigDB
Evidence: text mining of abstracts

Genes named with it (2):
- HTR4 (5-hydroxytryptamine receptor 4): PMID 24465249, 20571976, 23812802, 23995648, 23995648, 23995648
- PRL (prolactin): PMID 20363276, 20373475, 23375624, 23375624, 21394633

Compound: Perospirone hydrochloride
